GO term: R-loop processing
Species: Gallus gallus
Database: Gene Ontology annotations
Description: A DNA metabolic process that results in the disassembly of R-loops. R-loops are three-stranded nucleic acid structures consisitng of an RNA:DNA heteroduplex and a looped-out non-template strand. Aberrant formation and persistence of R-loops block transcription elongation and cause DNA damage. Mechanisms that resolve R-loops are essential for genome stability.
Identifier: GO:0062176
Synonyms: R-loop disassembly
Parent terms: is a chromatin remodeling
Aspect: biological process
Evidence codes: IEA electronic annotation; IMP mutant phenotype; ISS sequence or structural similarity

Genes annotated directly (3):
- MRE11 (MRE11 homolog, double strand break repair nuclease): involved in, IEA; ISS
- NBN (nibrin): involved in, IEA; ISS
- PRIMPOL (primase and DNA directed polymerase): involved in, IMP PMID:30478192; IEA

Genes annotated directly: involved in, IEA (5):
LOC121108097, NFAT5, RAD50, RAD54L2, SRPK2
